positive regulation of phosphatidylinositol biosynthetic process
Canis lupus familiaris, Gene Ontology annotations

Any process that increases the frequency, rate or extent of the chemical reactions and pathways resulting in the formation of phosphatidylinositol.

Identifier: GO:0010513
Parent terms: is a regulation of phosphatidylinositol biosynthetic process; is a positive regulation of phospholipid biosynthetic process
Regulates: positively regulates phosphatidylinositol biosynthetic process
Aspect: biological process
Evidence codes: IEA electronic annotation

Genes annotated directly (2):
- HTR2B (5-hydroxytryptamine receptor 2B): involved in, IEA
- HTR2C (5-hydroxytryptamine receptor 2C): involved in, IEA
